Organism: Homo sapiens
Source: KEA3, STRING library
Content: functional partners from STRING

Associated proteins (1044):
A1BG-AS1, ABI1, ABI2, ABI3, ADAMTS13, ADAR, AFAP1, AFG2A, AGRN, AKT1, ALG1, ALG11, ALG13, ALG1L1P, ALG1L2, ALG2, AMH, ANK2, ANK3, ANKEF1, ANKHD1, ANKRD17, ANKRD6, AP2A1, AP2A2,
AP2B1, AP2M1, AP2S1, APC, APC2, ARF1, ARF3, ARF4, ARF5, ARF6, ARHGEF4, ARL1, ARL10, ARL11, ARL13B, ARL14, ARL15, ARL16, ARL17A, ARL17B, ARL3, ARL4A, ARL4C, ARL4D, ARL5A,
ARL5B, ARL5C, ARL6, ARL8A, ARL8B, ARL9, ARRB2, ASPN, ATAD2B, ATCAY, ATR, ATXN2, ATXN2L, AXIN1, AXIN2, AZGP1, AZI2, BAZ1A, BAZ1B, BAZ2A, BAZ2B, BDNF, BGN, BHLHE40, BIRC6,
BMAL1, BMP10, BMP15, BMP2, BMP3, BMP4, BMP5, BMP6, BMP7, BMP8A, BMP8B, BMPR1B, BOP1, BPTF, BRD2, BRD3, BRD4, BRDT, BRWD1, BTRC, BUB1B-PAK6, C1orf94, C1QBP, CALM1, CALM2,
CALM3, CAP1, CAP2, CASK, CASKIN2, CASR, CBL, CBLB, CBLC, CCND1, CCNG1, CD4, CD59, CDC14A, CDC25C, CDC34, CDC42, CDC42BPA, CDH1, CDK15, CDK2AP1, CDK5, CDK5R1, CDK5R2, CDKN3,
CECR2, CELSR1, CELSR2, CELSR3, CENPA, CERS1, CFL1, CFL2, CHKA, CHKB, CHMP3, CHRND, CHST11, CLIP4, CLMB, CLTA, CLTB, CLTC, CNKSR2, COL1A1, COL5A1, COQ10A, COQ10B, COQ8A, CORIN,
CPLANE2, CPZ, CRB1, CRB2, CRK, CRKL, CRLF1, CRX, CSF1R, CSNK1A1, CSNK1E, CSNK2B, CSPG5, CSRP3, CTHRC1, CTNNB1, CYLD, CYTIP, DAAM1, DAAM2, DAB1, DACT2, DAZAP2, DCLK1, DEFB105A,
DEFB105B, DERL1, DERL2, DERL3, DIRAS1, DIRAS2, DIRAS3, DKK1, DKK2, DKK3, DLG5, DMC1, DMXL2, DNAJC10, DNAJC27, DNAJC6, DOK1, DOK2, DOK3, DOK4, DOK5, DOK6, DOK7, DSCAM, DSCAML1,
DSG3, DSTN, DUSP1, DUSP10, DUSP14, DUSP18, DUSP19, DUSP21, DUSP29, DUSP6, DUSP9, DVL1, DVL2, DVL3, EEA1, EFNA1, EFNA2, EFNA3, EFNA4, EFNA5, EFNB1, EFNB2, EFNB3, EGF, EGFL7,
EGFLAM, EGFR, EHF, ELF3, EMC8, ENAH, ERAS, ERBIN, ERLEC1, ETNK1, ETNK2, EYA2, EYA4, EYS, FAM174C, FANK1, FAT1, FAT4, FBLN1, FBLN7, FBN1, FBN2, FBN3, FBXW11, FGFR1,
FGFR2, FGFR3, FGFR4, FGFRL1, FKBP10, FKBP11, FKBP14, FKBP15, FKBP1A, FKBP1B, FKBP1C, FKBP2, FKBP3, FKBP4, FKBP5, FKBP6, FKBP7, FKBP8, FKBP9, FLNA, FLRT1, FLT1, FLT3, FLT4, FMN1,
FMN2, FMNL1, FMOD, FN1, FNTA, FOXC2, FOXE1, FOXL1, FOXL2, FRAT1, FRAT2, FRMPD2, FRS2, FRS3, FRZB, FZD1, FZD10, FZD2, FZD3, FZD4, FZD5, FZD6, FZD7, FZD8, FZD9,
GAB1, GAB4, GAK, GALNT4, GAPDH, GATA4, GATA6, GDF1, GDF10, GDF11, GDF15, GDF2, GDF3, GDF5, GDF6, GDF7, GDF9, GEM, GLI2, GLI3, GOPC, GPN2, GPS1, GRAP, GRAP2,
GRAPL, GRB2, GRID2IP, GRIP1, GRIP2, GSE1, GSK3A, GSK3B, GYS1, GYS2, H2BC1, HACE1, HAP1, HELZ2, HEPH, HEPHL1, HGS, HIPK2, HIPK4, HMCN2, HNF4A, HRAS, HSP90AA1, HSP90AB1, HSP90B1,
HSPBP1, HSPG2, HSPH1, HUNK, HUWE1, IGDCC3, IGF1, IGF2, IGFBP7, IGHV3-11, IGHV3-15, IGHV3-43D, IGHV4-38-2, IGLL5, IGLON5, IGSF9, IGSF9B, IHH, IKBKG, IL16, ILKAP, INHA, INHBA, INHBB, INHBC,
INHBE, INPP5B, INPP5D, INPP5E, INPP5J, INPP5K, INPPL1, INS, INS-IGF2, IP6K1, IP6K3, IPMK, IRS1, IRS2, IRS4, ITSN1, ITSN2, JAG1, JAG2, JUN, JUP, KAT2A, KAT2B, KCNF1, KCNK17,
KDM6A, KDM6B, KDR, KIAA1614, KIF12, KIF15, KIF16B, KIF17, KIF20A, KIF23, KIF24, KIF25, KIF26A, KIF26B, KIF2A, KIF2B, KIF2C, KIF3A, KIF3B, KIF3C, KIF6, KIF7, KIF9, KIFC1, KIFC2,
KIFC3, KIRREL1, KIRREL2, KIRREL3, KIT, KMT2A, KRAS, KREMEN1, KREMEN2, LAMB1, LEF1, LEFTY1, LEFTY2, LENG8, LGR4, LGR5, LIMD1, LLGL1, LLGL2, LNX1, LNX2, LOC102724560, LONRF2, LOX, LRCH2,
LRFN3, LRG1, LRGUK, LRIG3, LRIT1, LRIT3, LRP5, LRP5L, LRP6, LRRC1, LRRC15, LRRC4, LRRC49, LRRC56, LRRC7, LRTM2, LSAMP, LUM, MAGED1, MAGI3, MAN2B1, MAP2K1, MAP2K2, MAP2K4, MAP2K5,
MAP3K15, MAP3K5, MAP3K6, MAP3K7, MAPK1, MAPK10, MAPK11, MAPK12, MAPK13, MAPK14, MAPK15, MAPK3, MAPK4, MAPK6, MAPK7, MAPK8, MAPK9, MAPKAPK5, MATN2, MATN4, MCC, MCM6, MEF2A, MEF2C, MELK,
MESD, MET, MIB1, MIB2, MID1, MPDZ, MRAS, MRPL16, MST1R, MSTN, MSX2, MTMR1, MTMR2, MTOR, MUSK, MXRA5, MYC, MYL9, MYO6, MYSM1, NAP1L5, NCAM1, NCAM2, NCS1, NDN,
NDP, NEGR1, NFAT5, NGF, NGFR, NHERF1, NHERF2, NHERF4, NIM1K, NIPBL, NLK, NME8, NODAL, NOG, NOTCH1, NOTCH2, NOTCH2NLA, NOTCH3, NOTUM, NPY1R, NPY4R, NRAS, NSF, NTF3, NTF4,
NTM, NTN1, NTRK1, NTRK2, NUMB, NUMBL, NYX, OCRL, OGT, OMG, OPCML, OS9, PAG1, PAK1, PAK2, PAK3, PAK4, PAK5, PAN3, PAPLN, PARD3, PARD3B, PARD6A, PARD6B, PARD6G,
PASK, PATJ, PCDH8, PDGFRA, PDGFRB, PDGFRL, PDIA3, PDLIM4, PDP1, PDP2, PDPK1, PDZD11, PDZD2, PDZD7, PDZK1, PDZRN3, PEAK1, PELI1, PELI2, PELI3, PEX12, PGGT1B, PHLPP2, PIDD1, PIGA,
PIK3C2A, PIK3C2B, PIK3C2G, PIM1, PIM2, PIM3, PITX1, PKHD1L1, PKLR, PKM, PKN3, PLAA, PLCB1, PLCB2, PLCB3, PLCB4, PLCD1, PLCD3, PLCD4, PLCE1, PLCG1, PLCG2, PLCH1, PLCH2, PLCL1,
PLCL2, PLCZ1, PLXDC2, PLXNA1, PLXNA2, PLXNA3, PLXNA4, PLXNB1, PLXNB2, PLXNB3, PLXNC1, PLXND1, PORCN, PP2D1, PPEF1, PPEF2, PPL, PPM1A, PPM1B, PPM1D, PPM1E, PPM1F, PPM1G, PPM1K, PPM1L,
PPM1N, PPP1CA, PPP1CB, PPP1CC, PPP2CA, PPP2CB, PPP2R2B, PPP2R3A, PPP2R3B, PPP2R3C, PPP2R5A, PPP2R5B, PPP2R5C, PPP2R5D, PPP2R5E, PPP3CA, PPP3CB, PPP3CC, PPP4C, PPP5C, PPP5D1P, PPP6C, PPTC7, PREX1, PREX2,
PRICKLE1, PRICKLE2, PRICKLE3, PRKAA1, PRKAA2, PRKAB2, PRKCI, PRR20A, PRR20C, PRR23E, PRRX2, PSMC2, PTCH1, PTEN, PTK7, PTPN1, PTPN11, PTPN12, PTPN13, PTPN14, PTPN18, PTPN2, PTPN20, PTPN21, PTPN22,
PTPN23, PTPN3, PTPN4, PTPN5, PTPN6, PTPN7, PTPN9, PTPRA, PTPRB, PTPRC, PTPRD, PTPRE, PTPRF, PTPRG, PTPRH, PTPRJ, PTPRK, PTPRM, PTPRN, PTPRN2, PTPRO, PTPRQ, PTPRR, PTPRS, PTPRT,
PTPRU, PTPRZ1, PURA, PURB, RAB11A, RAB11B, RAB12, RAB14, RAB25, RAB2A, RAB2B, RAB39A, RAB39B, RAB42, RAB4A, RAB4B, RAB7A, RABGEF1, RABL2A, RABL2B, RAC1, RAC2, RAC3, RAD51, RAD51B,
RAD51C, RAD51D, RAI14, RALA, RALB, RALGAPB, RAP1A, RAP1B, RAP2A, RAP2B, RAP2C, RASD1, RASD2, RASL10A, RASL10B, RASL11A, RASL11B, RASL12, RBM15, RBM15B, RBM22, RBPJ, REM1, REM2, RERG,
RERGL, RESP18, RET, RGS1, RGS10, RGS11, RGS12, RGS13, RGS14, RGS16, RGS17, RGS18, RGS19, RGS2, RGS20, RGS21, RGS3, RGS4, RGS5, RGS6, RGS7, RGS8, RGS9, RHBDL3, RHEB,
RHEBL1, RHOA, RHOB, RHOBTB1, RHOBTB2, RHOBTB3, RHOC, RHOD, RHOF, RHOG, RHOH, RHOJ, RHOQ, RHOT1, RHOT2, RHOU, RHOV, RHOXF2, RIT1, RIT2, RNASEL, RND1, RND2, RND3, RNF31,
RNF38, RNF43, RNF44, ROBO1, ROR1, RORA, RPL10, RPL10L, RRAD, RRAS, RRAS2, RREB1, RSPO1, RSPO3, RSU1, RUNX2, RYK, SACM1L, SAMD5, SAMSN1, SASH1, SASH3, SCRIB, SDK1, SDK2,
SFN, SFRP1, SFRP2, SFRP4, SFRP5, SGCB, SGCD, SGK2, SGK3, SH2B3, SH2D1A, SH2D1B, SH3PXD2A, SH3PXD2B, SHANK1, SHANK2, SHC1, SHC2, SHC3, SHC4, SHH, SIL1, SKP1, SLC11A1, SLC11A2,
SLC26A4, SLC4A3, SLF1, SLIT1, SLIT2, SLIT3, SMAD6, SMAD7, SMAD9, SMO, SNAI2, SOST, SOX14, SP7, SPATA13, SPDYC, SQSTM1, SSH1, SSH2, SSH3, SSRP1, STAT3, STK11, STK40, STMN2,
STYK1, STYX, SUGT1, SYNJ1, SYNJ2, SYNJ2BP, TAB1, TAF7, TAF7L, TAMALIN, TBKBP1, TCF7L2, TEK, TENT5A, TES, TGFB1, TGFB2, TGFB3, TIAM1, TIAM2, TIE1, TK2, TLR4, TLX3, TMEM17,
TMEM67, TMX4, TNFRSF11B, TNFRSF1B, TNFSF11, TNKS, TP53RK, TPBG, TPTE, TRAF6, TRAF7, TRAP1, TRIB1, TRIB2, TRIB3, TRIM23, TRIM5, TRIP6, TRPA1, TSSK1B, TSSK2, TSSK3, TSSK4, TSSK6, TWIST1,
TWIST2, UAP1, UAP1L1, UBASH3B, UBE2A, UBE2B, UBE2C, UBE2D1, UBE2D2, UBE2D3, UBE2D4, UBE2E1, UBE2E2, UBE2E3, UBE2G1, UBE2I, UBE2J1, UBE2K, UBE2L3, UBE2L6, UBE2N, UBE2O, UBE2R2, UBE2S, UBE2T,
UBE2U, UBE2W, UBE2Z, UCHL1, UCHL3, UCK1, UCK2, UCKL1, UGP2, USH1C, USH2A, USP32, USP8, VAMP4, VANGL1, VANGL2, VASN, VAV1, VAV2, VAV3, VPREB1, VPS35, VRK3, WAS, WASL,
WDR64, WHRN, WIF1, WIZ, WLS, WNT1, WNT10A, WNT10B, WNT11, WNT16, WNT2, WNT2B, WNT3, WNT3A, WNT4, WNT5A, WNT5B, WNT6, WNT7A, WNT7B, WNT8A, WNT8B, WNT9A, WNT9B, WTIP,
WWOX, XPO1, XRCC3, YAP1, YWHAB, YWHAE, YWHAG, YWHAH, YWHAQ, YWHAZ, ZC3H15, ZFYVE1, ZFYVE19, ZMYM4, ZNF189, ZNF217, ZNF618, ZNF622, ZNRF3

Kinase: ROR2 (ROR family WNT receptor 2)
